Organism: Homo sapiens
Source: miEAA, NPInter mature

microRNAs (14):
- hsa-miR-199a-3p
- hsa-miR-876-5p
- hsa-miR-3160-3p
- hsa-miR-3167
- hsa-miR-199a-5p
- hsa-miR-142-3p
- hsa-miR-3129-5p
- hsa-miR-412-3p
- hsa-miR-199b-3p
- hsa-miR-199b-5p
- hsa-miR-512-3p
- hsa-miR-574-3p
- hsa-miR-509-3p
- hsa-miR-4291

microRNA set: IFRD1
